# pancytopenia

Organism: Danio rerio
Source: Alliance of Genome Resources disease annotations
Evidence codes: IEA electronic annotation

An anemia that is characterized by a reduction in the number of red blood cells, white blood cells, and platelets.

Associated genes (3):
- dnase2 (deoxyribonuclease 2, lysosomal): implicated via orthology, IEA based on DNASE2 (Hsa)
- fancc (FA complementation group C): implicated via orthology, IEA based on FANCC (Hsa)
- nudt15 (nudix (nucleoside diphosphate linked moiety X)-type motif 15): implicated via orthology, IEA based on Nudt15 (Mmu)

Further genes annotated to more specific terms (2):
slx1b, slx4

Identifier: DOID:12450
Synonyms: pancytopenias
Parent terms: is a anemia; is a hematopoietic system disease
Child terms with annotated genes: Fanconi-like syndrome (2)
